Organism: Drosophila melanogaster
Source: Gene Ontology annotations
Aspect: molecular function
Evidence codes: IBA biological aspect of ancestor; IEA electronic annotation; ISS sequence or structural similarity

Genes annotated directly (4):
- CG32191 (uncharacterized protein): enables, IEA; ISS; IBA
- CG7402 (uncharacterized protein): enables, IEA; ISS; IBA
- CG7408 (uncharacterized protein): enables, IEA; IBA
- CG8646 (uncharacterized protein): enables, IEA; ISS; IBA

Further genes annotated to more specific terms (4):
- CG18278 (uncharacterized protein)
- CG30059 (uncharacterized protein)
- Ids (Iduronate 2-sulfatase)
- Sulf1 (Sulfated)

GO term: sulfuric ester hydrolase activity
Catalysis of the reaction: RSO-R' + H2O = RSOOH + R'H. This reaction is the hydrolysis of a sulfuric ester bond, an ester formed from sulfuric acid, O=SO(OH)2.
Identifier: GO:0008484
Synonyms: sulfatase activity; sulphuric ester hydrolase activity
Parent terms: is a hydrolase activity, acting on ester bonds
Child terms with annotated genes: N-acetylgalactosamine-4-sulfatase activity (4); iduronate-2-sulfatase activity (1); N-acetylglucosamine-6-sulfatase activity (3)
